Organism: Danio rerio
Source: ZFIN single-gene phenotypes, by affected structure or process
Aspect: zebrafish anatomy

Genes whose perturbation gives this phenotype (2):
- dlx3b (distal-less homeobox 3b): (disorganized) dlx3b<zf3269/zf3269> ZDB-PUB-200304-17
- ext2 (exostosin glycosyltransferase 2): (has fewer parts of type ceratobranchial 5 tooth) ext2<to273b/+> ZDB-PUB-120125-20

Phenotype: dorsal tooth row
Tooth row that is the dorsalmost row of teeth on ceratobranchial 5 bone.
Identifier: ZFA:0001140
Synonyms: dorsal tooth rows
Parent terms: is a tooth row
